# arterial calcification of infancy

Organism: Caenorhabditis elegans
Source: Alliance of Genome Resources disease annotations
Evidence codes: IEA electronic annotation

A vascular disease that is characterized by generalized calcification of the arterial internal elastic lamina, leading to rupture of the lamina and occlusive changes in the tunica intima with stenosis and decreased elasticity of the vessel wall.

Associated genes (3):
- C27A7.3 (Ectonucleotide pyrophosphatase/phosphodiesterase C27A7.1;Ectonucleotide pyrophosphatase/phosphodiesterase C27A7.3): implicated via orthology, IEA based on ENPP1 (Hsa), Enpp1 (Mmu), enpp1 (Dre)
- mrp-1 (ABC-type glutathione-S-conjugate transporter): implicated via orthology, IEA based on ABCC6 (Hsa)
- enpp-1 (Ectonucleotide pyrophosphatase/phosphodiesterase C27A7.1;NUC domain-containing protein): implicated via orthology, IEA based on ENPP1 (Hsa), Enpp1 (Mmu), enpp1 (Dre)

Identifier: DOID:0050644
Synonyms: GACI; generalized arterial calcification in infancy; generalized arterial calcification, of infancy; idiopathic infantile arterial calcification; IIAC; infantile arteriosclerosis
Parent terms: is a artery disease; is a Vascular Calcification
